# RING1 (ring finger protein 1) (part 6 of 9)

Organism: Homo sapiens
Source: GTRD 20.06
Method: at least one ChIP-seq meta-cluster of the factor in the promoter, -1000 to +100 bp from the transcription start site

Bound genes, continued:
GTF2IRD2B, GTF3A, GTF3AP2, GTF3C1, GTF3C2, GTF3C2-AS1, GTF3C3, GTF3C4, GTF3C5, GTF3C6, GTPBP1, GTPBP2, GTPBP3, GTPBP4, GTPBP6, GTPBP8, GTSE1, GTSE1-DT, GTSF1, GUCA1B, GUCA2B, GUCD1, GUCY1A2, GUCY1B2, GUF1,
GUK1, GULP1, GUSB, GUSBP1, GUSBP11, GUSBP2, GUSBP5, GVQW3, GXYLT1, GXYLT1P5, GXYLT1P6, GXYLT1P7, GYG1, GYG1P1, GYG2, GYG2P2, GYS1, GZF1, GZMM, H1-1, H1-10, H1-6, H1-8, H1-9P, H2AC10P,
H2AC11, H2AC12, H2AC13, H2AC14, H2AC15, H2AC16, H2AC17, H2AC20, H2AC21, H2AC25, H2AC2P, H2AC4, H2AC6, H2AC7, H2AC8, H2AC9P, H2AJ, H2AZ1, H2AZ2, H2AZ2-DT, H2BC1, H2BC10, H2BC11, H2BC12, H2BC15,
H2BC16P, H2BC17, H2BC18, H2BC21, H2BC26, H2BC2P, H2BC3, H2BC4, H2BC6, H2BC7, H2BC8, H2BP3, H3-3A, H3-3B, H3-5, H3C1, H3C12, H3C5P, H3C6, H3C8, H3C9P, H3P1, H3P13, H3P17, H3P18,
H3P19, H3P20, H3P30, H3P32, H3P36, H3P7, H3Y1, H4C1, H4C13, H4C16, H4C4, H4C6, H4C8, H6PD, HAAO, HABP2, HABP4, HACD1, HACD2, HACD4, HACE1, HACL1, HADH, HADHA, HADHB,
HAGH, HAGHL, HAGLR, HAL, HAND2, HAND2-AS1, HAP1, HAPLN1, HAPLN4, HAPSTR1, HAPSTR2, HARBI1, HARS1, HARS2, HAS1, HAS2, HAS2-AS1, HAS3, HASPIN, HAUS1, HAUS2, HAUS3, HAUS5, HAUS5-DT, HAUS6P1,
HAUS7, HAUS8, HAVCR1, HAX1, HBEGF, HBM, HBP1, HBS1L, HCAR1, HCAR2, HCCAT5, HCCS-DT, HCFC2, HCG15, HCG18, HCG20, HCG22, HCG25, HCG27, HCG9, HCK, HCLS1, HCN1, HCN3, HCN4,
HCP5, HCRT, HCRTR1, HDAC1, HDAC10, HDAC11, HDAC2, HDAC3, HDAC4, HDAC5, HDAC7, HDAC9, HDDC2, HDGF, HDGFL2, HDGFL3, HDHD2, HDHD3, HDHD5, HDHD5-AS1, HDIP1, HDLBP, HEATR1, HEATR3, HEATR4,
HEATR5A, HEATR5A-DT, HEATR5B, HEBP1, HEBP2, HECA, HECTD1, HECTD2, HECTD4, HECW1, HECW2, HEG1, HEIH, HELB, HELLS, HELQ, HELZ, HELZ2, HEMK1, HEMK2, HENMT1, HEPACAM, HEPHL1, HERC1, HERC2,
HERC2P2, HERC2P3, HERC3, HERC4, HERC5, HERC6, HERPUD1, HES2, HES6, HESX1, HEXA, HEXA-AS1, HEXB, HEXD, HEXIM2, HEY1, HEY2, HEY2-AS1, HEYL, HFE, HFM1, HGD, HGFAC, HGH1, HGS,
HGSNAT, HHAT, HHATL, HHEX, HHIP, HHIP-AS1, HHIPL2, HIBADH, HIBCH, HIC2, HID1, HIF1A, HIF1A-AS3, HIF1AN, HIF1AP1, HIF3A, HIGD1A, HIGD1B, HIGD2A, HIGD2B, HIKESHI, HIKESHIP2, HIKESHIP3, HILPDA, HILPDA-AS1,
HINFP, HINT1, HINT2, HIP1R, HIPK1, HIPK1-AS1, HIPK2, HIPK3, HIRA, HISLA, HIST1H3B, HIST2H2BB, HIVEP1, HIVEP2, HIVEP3, HJURP, HJV, HK1, HK2, HK2-DT, HK3, HLA-A, HLA-B, HLA-DMA, HLA-DMB,
HLA-DOA, HLA-DPA1, HLA-DPB1, HLA-DQB2, HLA-DRA, HLA-DRB1, HLA-F, HLA-F-AS1, HLA-H, HLCS, HLCS-AS1, HLF, HLMR1, HLTF, HLX, HM13, HM13-AS1, HMBOX1, HMBS, HMCES, HMCN1, HMG20A, HMG20B, HMGA1, HMGA2,
HMGA2-AS1, HMGB1, HMGB1P11, HMGB1P50, HMGB3, HMGB3P16, HMGB3P21, HMGB3P22, HMGB3P28, HMGB3P6, HMGCL, HMGCLL1, HMGCS1, HMGCS1P1, HMGN1, HMGN1P12, HMGN1P15, HMGN1P16, HMGN1P17, HMGN1P5, HMGN1P8, HMGN1P9, HMGN2, HMGN2P22, HMGN3-AS1,
HMGN4, HMGXB3, HMHB1, HMMR, HMOX2, HMX3, HNF1A, HNF1B, HNF4A, HNF4G, HNRNPA1, HNRNPA1P49, HNRNPA2B1, HNRNPA3P10, HNRNPA3P12, HNRNPC, HNRNPD, HNRNPDL, HNRNPF, HNRNPH1, HNRNPH3, HNRNPK, HNRNPKP3, HNRNPL, HNRNPLL,
HNRNPLP1, HNRNPM, HNRNPU, HNRNPUL1, HNRNPUL2, HNRNPUL2-BSCL2, HOGA1, HOMER1, HOMER2, HOMER3, HOOK1, HOOK2, HOOK3, HORMAD1, HORMAD2, HORMAD2-AS1, HOTAIR, HOTAIRM1, HOXA-AS3, HOXA10-AS, HOXA11, HOXA11-AS, HOXA13, HOXA2, HOXA3,
HOXA4, HOXA5, HOXA6, HOXA7, HOXB-AS1, HOXB-AS3, HOXB-AS4, HOXB2, HOXB3, HOXB4, HOXB6, HOXB7, HOXB8, HOXC-AS1, HOXC10, HOXC12, HOXC13-AS, HOXC4, HOXC6, HOXC9, HOXD11, HOXD12, HOXD13, HOXD3, HOXD8,
HOXD9, HP1BP3, HPCA, HPCAL1, HPCAL4, HPD, HPDL, HPGD, HPN, HPN-AS1, HPS1, HPS4, HPS5, HPSE, HPSE2, HR, HRAS, HRCT1, HRG, HRH1, HRH2, HRK, HS1BP3, HS2ST1, HS3ST1,
HS3ST3A1, HS6ST1, HS6ST3, HSBP1, HSCB, HSD11B1-AS1, HSD11B1L, HSD11B2, HSD17B12, HSD17B14, HSD17B2, HSD17B3, HSD17B4, HSD17B6, HSD17B7, HSD17B7P2, HSD52, HSDL1, HSDL2, HSF1, HSF2BP, HSF4, HSF5, HSFY1P1, HSP90AA1,
HSP90AB1, HSP90AB2P, HSP90B1, HSP90B2P, HSPA12A, HSPA12A-AS1, HSPA13, HSPA14, HSPA1L, HSPA2, HSPA2-AS1, HSPA4, HSPA4L, HSPA5, HSPA5-DT, HSPA5P1, HSPA6, HSPA7, HSPA8, HSPA9, HSPB1, HSPB2, HSPB2-C11orf52, HSPB6, HSPB7,
HSPB8, HSPBAP1, HSPBP1, HSPD1, HSPD1P10, HSPD1P5, HSPD1P7, HSPE1, HSPE1-MOB4, HSPE1P22, HSPG2, HTATIP2, HTD2, HTR1D, HTR1E, HTR2A, HTR3A, HTR3C, HTR3D, HTR3E, HTR5A, HTR6, HTR7, HTR7P1, HTRA1,
HTRA2, HTT, HTT-AS, HUNK, HUS1, HVCN1, HYAL1, HYAL4, HYCC1, HYCC2, HYDIN, HYI, HYKK, HYLS1, HYMAI, HYOU1, HYPK, IAH1, IARS1, IBA57-DT, ICA1, ICA1L, ICAM1, ICE1, ICE2,
ICMT, ICMT-DT, ID2, ID2-AS1, ID3, IDH1, IDH1-AS1, IDH2, IDH3A, IDH3B, IDI1, IDI2, IDNK, IDUA, IER2, IER5, IFFO1, IFFO2, IFI16, IFI27, IFI27L1, IFI27L2, IFI30, IFI35, IFIT1,
IFIT3, IFITM1, IFITM3P2, IFITM4P, IFNAR1, IFNAR2-IL10RB, IFNGR2, IFNL1, IFNLR1, IFNWP18, IFNWP9, IFRD1, IFT122, IFT140, IFT172, IFT20, IFT25, IFT27, IFT38, IFT43, IFT46, IFT52, IFT54, IFT56, IFT57,
IFT70A, IFT70B, IFT74, IFT74-AS1, IFT80, IFT81, IFTAP, IGBP1, IGBP1C, IGDCC3, IGDCC4, IGF1R, IGF2, IGF2BP1, IGF2BP2, IGF2BP2-AS1, IGF2BP3, IGF2R, IGFBP1, IGFBP2, IGFBP3, IGFBP4, IGFBP5, IGFBP6, IGFBP7,
IGFBPL1, IGFL2, IGFL4, IGFLR1, IGFN1, IGHA2, IGHD, IGHD2-2, IGHD3-16, IGHEP1, IGHJ2P, IGHJ3, IGHJ4, IGHJ5, IGHMBP2, IGHV1-18, IGHV1-2, IGHV1-3, IGHV1-58, IGHV1-67, IGHV1OR15-9, IGHV2-26, IGHV3-16, IGHV3-23, IGHV3-35,
IGHV3-52, IGHV3-65, IGHV3-72, IGHV7-27, IGHV7-34-1, IGHV7-56, IGHVII-22-1, IGHVII-30-1, IGHVII-30-21, IGHVII-33-1, IGHVII-43-1, IGHVII-49-1, IGHVII-51-2, IGHVII-53-1, IGHVII-60-1, IGHVII-62-1, IGHVII-78-1, IGHVIII-25-1, IGKC, IGKV1-12, IGKV1-5, IGKV3-20, IGKV3D-20, IGLCOR22-2, IGLJ5,
IGLL1, IGLV2-14, IGLV2-18, IGLV2-23, IGLV2-28, IGLV2-33, IGLV3-15, IGLV3-21, IGLV3-22, IGLV4-60, IGLV5-45, IGLV6-57, IGLVI-42, IGLVI-63, IGLVIV-53, IGLVV-58, IGLVV-66, IGSF10, IGSF11, IGSF22, IGSF3, IGSF5, IGSF8, IGSF9, IGSF9B,
IK, IKBIP, IKBKB, IKBKB-DT, IKBKE, IKBKE-AS1, IKZF1, IKZF2, IKZF3, IKZF4, IL10, IL10RA, IL10RB, IL11, IL11RA, IL12A, IL12B, IL12RB2, IL13, IL13RA1, IL15, IL16, IL17B, IL17D, IL17RA,
IL17RB, IL17RC, IL17RD, IL17RE, IL18, IL18BP, IL18R1, IL19, IL1B, IL1R1, IL1R2, IL1RAP, IL1RN, IL20, IL20RB, IL23A, IL25, IL2RA, IL32, IL34, IL36R, IL36RN, IL40, IL4I1, IL4R,
IL5, IL5RA, IL6, IL6-AS1, IL6R, IL6R-AS1, IL6RP1, IL6ST, IL6ST-DT, IL7, IL7R, IL9, IL9RP4, ILDR1, ILDR2, ILF2, ILF3, ILF3-DT, ILK, ILKAP, ILRUN, ILRUN-AS1, IMMP1L, IMMP2L, IMMT,
IMMTP1, IMP3, IMP4, IMPA1, IMPA2, IMPACT, IMPDH1, IMPDH2, IMPG1, INA, INAFM1, INAFM2, INAVA, INCA1, INF2, ING1, ING2, ING5, INHA, INHBA, INHBE, INIP, INKA1, INKA2, INMT,
INMT-MINDY4, INO80, INO80B, INO80B-WBP1, INO80C, INPP1, INPP4A, INPP4B, INPP5A, INPP5B, INPP5D, INPP5F, INPP5K, INPPL1, INSC, INSIG1, INSIG1-DT, INSIG2, INSL6, INSM2, INSR, INSRR, INSYN1, INSYN2A, INTS10,
INTS11, INTS12, INTS13, INTS14, INTS15, INTS2, INTS3, INTS4, INTS6, INTS6-AS1, INTS6L, INTS6L-AS1, INTS6P1, INTS7, INTS8, INTS9, INTU, INVS, IP6K1, IP6K2, IPCEF1, IPMK, IPO11, IPO13, IPO4,
IPO5, IPO8, IPO8P1, IPO9, IPO9-AS1, IPPK, IQANK1, IQCB1, IQCC, IQCE, IQCF1, IQCF3, IQCF5, IQCH, IQCH-AS1, IQCK, IQCK-AS1, IQGAP1, IQGAP2, IQGAP3, IQSEC1, IQSEC2, IQSEC3, IQUB, IRAG1,
IRAG1-AS1, IRAG2, IRAK1, IRAK1BP1, IRAK4, IREB2, IRF1, IRF2BP2, IRF4, IRF5, IRF6, IRF8, IRF9, IRGC, IRGM, IRS1, IRS2, ISCA1, ISCA2, ISG20, ISG20L2, ISL1, ISL1-DT, ISL2, ISLR2,
ISM2, ISOC1, IST1, ISY1, ISY1-RAB43, ISYNA1, ISYNA1P1, ITCH, ITFG2, ITFG2-AS1, ITGA1, ITGA10, ITGA11, ITGA2B, ITGA3, ITGA4, ITGA5, ITGA7, ITGA9, ITGA9-AS1, ITGAD, ITGAE, ITGAL, ITGAM, ITGAV,
ITGB1, ITGB1-DT, ITGB1BP1, ITGB2, ITGB2-AS1, ITGB3, ITGB3BP, ITGB4, ITGB5, ITGB7, ITGB8, ITGBL1, ITIH1, ITIH5, ITK, ITLN1, ITLN2, ITM2A, ITM2B, ITM2BP1, ITM2C, ITPA, ITPK1, ITPK1-AS1, ITPKC,
ITPR1, ITPR1-DT, ITPR2, ITPR3, ITPRID1, ITPRID2, ITPRIP, ITPRIPL1, ITPRIPL2, ITSN1, ITSN2, IVD, IVNS1ABP, IWS1, IZUMO1, IZUMO1R, IZUMO2, IZUMO4, JADE1, JADE2, JAG1, JAGN1, JAK3, JAKMIP1, JAKMIP1-DT,
JAKMIP2, JAM2, JAM3, JARID2, JARID2-AS1, JAZF1, JCADP1, JDP2, JHY, JKAMP, JMJD1C, JMJD1C-AS1, JMJD6, JMJD7, JMY, JOSD1, JPH1, JPH3, JRK, JRKL, JSRP1, JTB, JTB-DT, JTBP1, JUNB,
JUP, KALRN, KANK1, KANK3, KANSL1, KANSL1-AS1, KANSL1L, KANSL2, KANSL3, KARS1, KASH5, KAT2A, KAT2B, KAT5, KAT6A, KAT6B, KAT7, KATNA1, KATNAL1, KATNAL2, KATNB1, KATNBL1, KATNIP, KAZALD1, KAZALD1-DT,
KAZN, KBTBD11, KBTBD11-AS1, KBTBD11-OT1, KBTBD12, KBTBD2, KBTBD3, KBTBD4, KBTBD6-DT, KCMF1, KCNA2, KCNA4, KCNA7, KCNAB1, KCNAB2, KCNAB3, KCNB1, KCNB2, KCNC1, KCNC2, KCNC3, KCNC4, KCNC4-DT, KCND1, KCND2,
KCND3, KCND3-IT1, KCNE2, KCNE3, KCNG1, KCNG2, KCNG3, KCNG4, KCNH1, KCNH2, KCNH3, KCNH4, KCNH5, KCNH7, KCNIP1, KCNIP1-OT1, KCNIP2, KCNIP2-AS1, KCNIP3, KCNIP4, KCNJ10, KCNJ11, KCNJ12, KCNJ15, KCNJ18,
KCNJ2, KCNJ2-AS1, KCNJ4, KCNJ6, KCNK1, KCNK10, KCNK12, KCNK13, KCNK15, KCNK16, KCNK18, KCNK2, KCNK3, KCNK4, KCNK4-CATSPERZ, KCNK9, KCNMA1-AS1, KCNMB3, KCNMB4, KCNN1, KCNN2, KCNN3, KCNN4, KCNQ2, KCNQ4,
KCNS1, KCNS2, KCNS3, KCNT1, KCNT2, KCNV1, KCP, KCTD1, KCTD10, KCTD11, KCTD12, KCTD13, KCTD14, KCTD15, KCTD16, KCTD17, KCTD18, KCTD19, KCTD2, KCTD21, KCTD21-AS1, KCTD3, KCTD4, KCTD5, KCTD6,
KCTD7, KCTD8, KCTD9, KDELR1, KDELR2, KDELR3, KDF1, KDM1A, KDM1B, KDM2A, KDM2B, KDM3A, KDM3B, KDM4A, KDM4B, KDM4C, KDM4D, KDM4E, KDM5A, KDM5B, KDM5C, KDM6A, KDM6B, KDM7A, KDM8,
KDSR, KDSR-DT, KEAP1, KEL, KGD4, KHDC1-AS1, KHDC4, KHDRBS1, KHDRBS3, KHK, KHSRP, KIAA0040, KIAA0232, KIAA0319, KIAA0319L, KIAA0513, KIAA0586, KIAA0753, KIAA0825, KIAA1143, KIAA1191, KIAA1191P1, KIAA1191P2, KIAA1217, KIAA1328,
KIAA1328P1, KIAA1549, KIAA1549L, KIAA1586, KIAA1614, KIAA1671, KIAA1755, KIAA1958, KIAA2013P1, KICS2, KIDINS220, KIF11, KIF12, KIF13A, KIF15, KIF16B, KIF17, KIF18A, KIF18B, KIF19, KIF1A, KIF1B, KIF1C, KIF20A, KIF20B,
KIF21A, KIF21B, KIF22, KIF23, KIF23-AS1, KIF25, KIF26A, KIF26B, KIF26B-AS1, KIF27, KIF2A, KIF2B, KIF2C, KIF3A, KIF3AP1, KIF3B, KIF3C, KIF4B, KIF5A, KIF5B, KIF5C, KIF6, KIF7, KIF9, KIFAP3,
KIFC2, KIFC3, KILH, KIN, KIR2DL4, KIR2DP1, KIR3DL1, KIR3DL2, KIR3DP1, KIR3DX1, KIRREL1, KIRREL2, KIRREL3, KISS1, KISS1R, KITLG, KIZ, KLB, KLC1, KLC2, KLC3, KLC4, KLF1, KLF10, KLF13,
KLF14, KLF15, KLF17, KLF2P2, KLF4, KLF4P1, KLF5, KLF6, KLF7, KLHDC1, KLHDC10, KLHDC2, KLHDC3, KLHDC4, KLHDC8A, KLHDC8B, KLHDC9, KLHL10, KLHL12, KLHL13, KLHL17, KLHL18, KLHL2, KLHL20, KLHL21,
KLHL22, KLHL24, KLHL25, KLHL26, KLHL28, KLHL29, KLHL3, KLHL31, KLHL32, KLHL35, KLHL36, KLHL42, KLHL7, KLHL8, KLK10, KLK12, KLK13, KLK2, KLK6, KLK7, KLK8, KLLN, KLRC1, KLRD1, KLRG1,
KMO, KMT2A, KMT2B, KMT2C, KMT2D, KMT2E, KMT5A, KMT5AP3, KMT5B, KMT5C, KNDC1, KNL1, KNOP1, KNSTRN, KNTC1, KPNA1, KPNA2, KPNA4, KPNA5, KPNA6, KPNA7, KPNB1, KPNB1-DT, KPRP, KRABD1,
KRABD2, KRABD3, KRABD4, KRABD5, KRAS, KRCC1, KREMEN1, KRI1, KRIT1, KRR1, KRT13, KRT14, KRT15, KRT16P6, KRT17P6, KRT18, KRT18P1, KRT18P14, KRT18P15, KRT18P16, KRT18P17, KRT18P18, KRT18P23, KRT18P24, KRT18P26,
KRT18P29, KRT18P3, KRT18P32, KRT18P34, KRT18P35, KRT18P36, KRT18P37, KRT18P39, KRT18P4, KRT18P42, KRT18P43, KRT18P45, KRT18P5, KRT18P52, KRT18P55, KRT18P56, KRT18P57, KRT18P58, KRT18P59, KRT18P6, KRT18P60, KRT18P67, KRT18P9, KRT19P2, KRT19P3,
KRT2, KRT20, KRT222, KRT223P, KRT23, KRT24, KRT3, KRT33B, KRT38, KRT4, KRT42P, KRT5, KRT6A, KRT6B, KRT7, KRT73, KRT73-AS1, KRT75, KRT76, KRT78, KRT79, KRT8, KRT80, KRT81, KRT83,
KRT85, KRT86, KRT87P, KRT89P, KRT8P10, KRT8P11, KRT8P12, KRT8P18, KRT8P20, KRT8P25, KRT8P31, KRT8P32, KRT8P37, KRT8P41, KRT8P43, KRT8P45, KRT8P7, KRT9, KRTAP1-4, KRTAP10-10, KRTAP10-2, KRTAP10-3, KRTAP12-1, KRTAP12-4, KRTAP17-1,
KRTAP19-1, KRTAP19-2, KRTAP19-3, KRTAP19-4, KRTAP19-7, KRTAP19-8, KRTAP2-1, KRTAP2-3, KRTAP20-2, KRTAP20-4, KRTAP29-1, KRTAP4-1, KRTAP4-11, KRTAP4-3, KRTAP4-8, KRTAP5-10, KRTAP5-11, KRTAP5-14P, KRTAP5-2, KRTAP5-8, KRTAP5-AS1, KRTAP6-2, KRTAP8-1, KRTAP9-1, KRTAP9-10P,
KRTAP9-6, KRTAP9-9, KRTCAP2, KRTCAP3, KRTDAP, KSR1, KSR2, KTN1, KTN1-AS1, KXD1, KYAT1, L2HGDH, L3HYPDH, L3MBTL1, L3MBTL2, L3MBTL3, L3MBTL4, L3MBTL4-AS1, LACC1, LACRT, LACTB, LACTB2, LACTB2-AS1, LAD1, LAIR1,
LAIR2, LAMA1, LAMA2, LAMA3, LAMA4, LAMA5, LAMB1, LAMB3, LAMB4, LAMC1, LAMC2, LAMC3, LAMP1, LAMP3, LAMTOR1, LAMTOR2, LAMTOR5, LAMTOR5-AS1, LANCL1, LANCL2, LAP3, LAP3P2, LAPTM4A, LAPTM4B, LAPTM5,
LARGE2, LARP1, LARP1BP1, LARP4, LARP4B, LARP7P1, LARP7P4, LARS1, LARS2, LAS1L, LASP1, LAT2, LATS1, LATS2, LBH, LBHD1, LBHD2, LBR, LBX1-AS1, LCA5, LCA5L, LCDR, LCE1B, LCE1C, LCE1D,
LCE1E, LCE1F, LCE2A, LCE2B, LCE2C, LCE2D, LCE3A, LCE3D, LCE3E, LCE4A, LCE6A, LCEP1, LCEP2, LCIIAR, LCK, LCMT1, LCMT1-AS1, LCMT1-AS2, LCN1, LCN6, LCN9, LCOR, LCORL, LCP1, LCP2,
LCT-AS1, LDB1, LDB2, LDB3, LDC1P, LDHA, LDHAL6B, LDHB, LDHBP1, LDHC, LDHD, LDLR, LDLRAD1, LDLRAD3, LDLRAD4, LDLRAD4-AS1, LDLRAD4-AS3, LDLRAP1, LEF1, LEF1-AS1, LEFTY1, LEKR1, LEMD1, LEMD1-DT, LEMD2,
LEMD3, LENEP, LENG1, LENG8, LENG8-AS1, LEO1, LEPR, LEPROT, LEPROTL1, LERFS, LETM1, LETM2, LETMD1, LFNG, LGALS1, LGALS12, LGALS13, LGALS3, LGALS3BP, LGALS4, LGALS7B, LGALS8, LGALS8-AS1, LGALS9, LGALSL,
LGI1, LGI3, LGI4, LGMN, LGR4, LGR4-AS1, LGR5, LGR6, LHFPL2, LHFPL4, LHFPL5, LHFPL6, LHFPL7, LHPP, LHX1, LHX1-DT, LHX2, LHX4, LHX5, LHX6, LHX8, LHX9, LIAS, LIF-AS1, LIFR,
LIFR-AS1, LIG1, LIG3, LILRA1, LILRA2, LILRB1, LILRB2, LILRB3, LILRB4, LIM2, LIMA1, LIMCH1, LIMD1, LIMD2, LIME1, LIMK1, LIMK2, LIMS1, LIMS2, LIN28B, LIN28B-AS1, LIN37, LIN52, LIN54, LIN7A,
LIN7B, LIN7C, LIN9, LINC-PINT, LINC00028, LINC00051, LINC00173, LINC00189, LINC00200, LINC00208, LINC00222, LINC00240, LINC00243, LINC00244, LINC00261, LINC00273, LINC00278, LINC00297, LINC00301, LINC00302, LINC00303, LINC00309, LINC00310, LINC00323, LINC00330,
LINC00334, LINC00339, LINC00365, LINC00383, LINC00424, LINC00426, LINC00445, LINC00466, LINC00467, LINC00469, LINC00471, LINC00472, LINC00479, LINC00485, LINC00486, LINC00487, LINC00494, LINC00506, LINC00513, LINC00517, LINC00523, LINC00536, LINC00540, LINC00543, LINC00567,
LINC00570, LINC00574, LINC00581, LINC00609, LINC00612, LINC00618, LINC00619, LINC00620, LINC00624, LINC00628, LINC00629, LINC00632, LINC00639, LINC00642, LINC00648, LINC00652, LINC00654, LINC00662, LINC00665, LINC00667, LINC00668, LINC00671, LINC00676, LINC00680, LINC00681,
LINC00689, LINC00692, LINC00705, LINC00706, LINC00708, LINC00710, LINC00839, LINC00841, LINC00846, LINC00853, LINC00856, LINC00869, LINC00877, LINC00879, LINC00881, LINC00886, LINC00904, LINC00906, LINC00917, LINC00928, LINC00929, LINC00933, LINC00937, LINC00941, LINC00943,
LINC00954, LINC00957, LINC00964, LINC00968, LINC00970, LINC00989, LINC00996, LINC01003, LINC01011, LINC01012, LINC01015, LINC01016, LINC01018, LINC01020, LINC01036, LINC01072, LINC01082, LINC01087, LINC01090, LINC01095, LINC01097, LINC01104, LINC01115, LINC01121, LINC01124,
LINC01128, LINC01132, LINC01133, LINC01134, LINC01140, LINC01143, LINC01145, LINC01148, LINC01152, LINC01162, LINC01168, LINC01169, LINC01192, LINC01194, LINC01198, LINC01205, LINC01206, LINC01209, LINC01210, LINC01227, LINC01228, LINC01229, LINC01235, LINC01249, LINC01252,
LINC01254, LINC01255, LINC01258, LINC01260, LINC01270, LINC01271, LINC01273, LINC01276, LINC01280, LINC01285, LINC01300, LINC01304, LINC01305, LINC01310, LINC01322, LINC01336, LINC01348, LINC01353, LINC01354, LINC01359, LINC01366, LINC01376, LINC01391, LINC01395, LINC01404,
LINC01410, LINC01411, LINC01414, LINC01419, LINC01431, LINC01433, LINC01436, LINC01446, LINC01447, LINC01448, LINC01450, LINC01455, LINC01460, LINC01465, LINC01467, LINC01482, LINC01484, LINC01485, LINC01487, LINC01497, LINC01498, LINC01500, LINC01501, LINC01502, LINC01503,
LINC01504, LINC01506, LINC01508, LINC01513, LINC01518, LINC01523, LINC01524, LINC01527, LINC01531, LINC01535, LINC01547, LINC01550, LINC01551, LINC01554, LINC01558, LINC01572, LINC01582, LINC01585, LINC01586, LINC01600, LINC01605, LINC01606, LINC01607, LINC01613, LINC01623,
LINC01627, LINC01629, LINC01635, LINC01637, LINC01641, LINC01648, LINC01664, LINC01665, LINC01671, LINC01679, LINC01681, LINC01682, LINC01686, LINC01690, LINC01692, LINC01694, LINC01697, LINC01703, LINC01704, LINC01711, LINC01716, LINC01718, LINC01732, LINC01736, LINC01742,
LINC01743, LINC01744, LINC01750, LINC01756, LINC01757, LINC01762, LINC01775, LINC01777, LINC01778, LINC01779, LINC01780, LINC01783, LINC01788, LINC01797, LINC01815, LINC01816, LINC01818, LINC01837, LINC01840, LINC01843, LINC01844, LINC01852, LINC01854, LINC01864, LINC01872,
LINC01876, LINC01890, LINC01895, LINC01898, LINC01901, LINC01902, LINC01925, LINC01946, LINC01950, LINC01954, LINC01956, LINC01961, LINC01962, LINC01968, LINC01970, LINC01972, LINC01973, LINC01990, LINC01992, LINC01998, LINC02010, LINC02011, LINC02014, LINC02016, LINC02028,
LINC02029, LINC02037, LINC02043, LINC02052, LINC02064, LINC02069, LINC02071, LINC02072, LINC02078, LINC02090, LINC02102, LINC02105, LINC02106, LINC02107, LINC02112, LINC02120, LINC02125, LINC02145, LINC02148, LINC02153, LINC02160, LINC02166, LINC02167, LINC02181, LINC02193,
LINC02199, LINC02202, LINC02204, LINC02209, LINC02210, LINC02212, LINC02213, LINC02217, LINC02218, LINC02226, LINC02236, LINC02241, LINC02245, LINC02248, LINC02251, LINC02274, LINC02280, LINC02281, LINC02282, LINC02285, LINC02288, LINC02289, LINC02299, LINC02303, LINC02304,
LINC02307, LINC02310, LINC02314, LINC02317, LINC02318, LINC02321, LINC02324, LINC02325, LINC02345, LINC02346, LINC02351, LINC02356, LINC02357, LINC02371, LINC02372, LINC02391, LINC02395, LINC02396, LINC02403, LINC02418, LINC02420, LINC02432, LINC02444, LINC02454, LINC02470,
LINC02472, LINC02475, LINC02476, LINC02482, LINC02519, LINC02525, LINC02530, LINC02532, LINC02537, LINC02540, LINC02550, LINC02561, LINC02569, LINC02572, LINC02579, LINC02583, LINC02590, LINC02593, LINC02594, LINC02603, LINC02610, LINC02613, LINC02614, LINC02641, LINC02649,
LINC02654, LINC02662, LINC02665, LINC02671, LINC02674, LINC02682, LINC02684, LINC02693, LINC02706, LINC02709, LINC02716, LINC02720, LINC02722, LINC02727, LINC02728, LINC02729, LINC02733, LINC02737, LINC02739, LINC02746, LINC02747, LINC02753, LINC02761, LINC02762, LINC02764,
LINC02766, LINC02774, LINC02777, LINC02784, LINC02804, LINC02828, LINC02833, LINC02837, LINC02846, LINC02863, LINC02868, LINC02873, LINC02882, LINC02889, LINC02893, LINC02898, LINC02899, LINC02900, LINC02901, LINC02902, LINC02909, LINC02914, LINC02954, LINC02957, LINC02958,
LINC02961, LINC02963, LINC02971, LINC02980, LINC02984, LINC02985, LINC02987, LINC02995, LINC03008, LINC03009, LINC03011, LINC03013, LINC03016, LINC03021, LINC03025, LINC03040, LINC03041, LINC03042, LINC03048, LINC03050, LINC03062, LINC03063, LINC03065, LINC03066, LINC03078,
LINC03082, LINC03095, LINC03103, LINC03125, LINC03126, LINC03235, LINGO1, LINGO1-AS1, LINGO3, LINGO4, LINS1, LIPA, LIPC, LIPC-AS1, LIPE, LIPG, LIPH, LIPT1, LIPT2, LITAF, LITATS1, LIX1, LIX1L, LIX1L-AS1, LKAAEAR1,
LLGL2, LLPH, LLPH-DT, LMAN1L, LMAN2L, LMBR1, LMBR1L, LMBRD1, LMBRD2, LMCD1, LMF1, LMF2, LMLN, LMNA, LMNB1, LMNB1-DT, LMNB2, LMNTD2, LMO1, LMO2, LMO3, LMO4, LMO7, LMO7-AS1, LMOD1,
LMOD2, LMTK2, LMTK3, LMX1B-DT, LNC-LBCS, LNCARSR, LNCATV, LNCMB2, LNCPRESS1, LNCTAM34A, LNPEP, LNPK, LNX1, LNX1-AS1, LNX1-AS2, LNX2, LOC100128052, LOC100128079, LOC100128093, LOC100128362, LOC100128833, LOC100128906, LOC100128939, LOC100129434, LOC100129573,
LOC100129949, LOC100130018, LOC100130268, LOC100130357, LOC100130602, LOC100130612, LOC100130748, LOC100131425, LOC100131496, LOC100132172, LOC100132977, LOC100133029, LOC100133225, LOC100133252, LOC100133316, LOC100271832, LOC100287014, LOC100287148, LOC100287290, LOC100287792, LOC100288001, LOC100288097, LOC100288172, LOC100288416, LOC100288590,
LOC100288637, LOC100289091, LOC100289230, LOC100310782, LOC100418768, LOC100418885, LOC100418888, LOC100419092, LOC100419293, LOC100419318, LOC100419447, LOC100419512, LOC100419572, LOC100419654, LOC100419668, LOC100419679, LOC100419700, LOC100419859, LOC100419928, LOC100420066, LOC100420116, LOC100420127, LOC100420423, LOC100420424, LOC100420514,
LOC100420658, LOC100420683, LOC100420707, LOC100420765, LOC100420800, LOC100420845, LOC100420899, LOC100420966, LOC100421009, LOC100421093, LOC100421173, LOC100421257, LOC100421330, LOC100421386, LOC100421658, LOC100421787, LOC100422267, LOC100422274, LOC100422300, LOC100422319, LOC100422398, LOC100422399, LOC100422493, LOC100422497, LOC100422513,
LOC100422519, LOC100422526, LOC100422528, LOC100422614, LOC100422622, LOC100505942, LOC100506235, LOC100506271, LOC100506274, LOC100506474, LOC100506551, LOC100506911, LOC100507053, LOC100507250, LOC100533643, LOC100533679, LOC100533852, LOC100652758, LOC100967223, LOC100996660, LOC100996696, LOC101060000, LOC101060021, LOC101926948, LOC101926964,
LOC101927040, LOC101927164, LOC101927259, LOC101927344, LOC101927468, LOC101927557, LOC101927572, LOC101927588, LOC101927608, LOC101927609, LOC101927687, LOC101927690, LOC101927702, LOC101927708, LOC101927727, LOC101927793, LOC101927896, LOC101927914, LOC101927993, LOC101928053, LOC101928093, LOC101928107, LOC101928295, LOC101928401, LOC101928450,
LOC101928557, LOC101928618, LOC101928733, LOC101928782, LOC101928796, LOC101928924, LOC101928994, LOC101929021, LOC101929053, LOC101929268, LOC101929269, LOC101929270, LOC101929297, LOC101929305, LOC101929372, LOC101929408, LOC101929488, LOC101929494, LOC101929536, LOC101929538, LOC101929566, LOC101930276, LOC102467226, LOC102546299, LOC102723305,
LOC102723324, LOC102723413, LOC102723544, LOC102723604, LOC102724087, LOC102724159, LOC102724220, LOC102724323, LOC102724446, LOC102724710, LOC102724877, LOC105274304, LOC105369147, LOC105369167, LOC105369306, LOC105369329, LOC105369515, LOC105369728, LOC105369885, LOC105370024, LOC105370047, LOC105370061, LOC105370103, LOC105370409, LOC105370455,
LOC105370532, LOC105370586, LOC105370654, LOC105370670, LOC105370777, LOC105370802, LOC105370887, LOC105370921, LOC105370941, LOC105370947, LOC105370969, LOC105371062, LOC105371083, LOC105371200, LOC105371240, LOC105371279, LOC105371430, LOC105371508, LOC105371559, LOC105371574, LOC105371597, LOC105371899, LOC105371956, LOC105371993, LOC105372040,
LOC105372066, LOC105372068, LOC105372107, LOC105372126, LOC105372143, LOC105372253, LOC105372266, LOC105372295, LOC105372430, LOC105372480, LOC105372558, LOC105372705, LOC105372753, LOC105372969, LOC105373346, LOC105373352, LOC105373418, LOC105373888, LOC105373953, LOC105374042, LOC105374088, LOC105374308, LOC105374328, LOC105374629, LOC105374655,
LOC105374768, LOC105374769, LOC105374971, LOC105374989, LOC105375050, LOC105375070, LOC105375297, LOC105375341, LOC105375344, LOC105375556, LOC105375610, LOC105375743, LOC105375844, LOC105375875, LOC105376034, LOC105376060, LOC105376314, LOC105376350, LOC105376654, LOC105376713, LOC105376805, LOC105376892, LOC105377134, LOC105377203, LOC105377329,
LOC105378333, LOC105378482, LOC105378933, LOC105379030, LOC105379051, LOC105379109, LOC105379178, LOC105379196, LOC105379230, LOC105379327, LOC105379699, LOC107984195, LOC107984399, LOC107984643, LOC107984827, LOC107984918, LOC107984948, LOC107984970, LOC107985020, LOC107985028, LOC107985101, LOC107985532, LOC107986163, LOC107986208, LOC107986237,
LOC107986277, LOC107986400, LOC107986453, LOC107987014, LOC107987282, LOC110467521, LOC110467522, LOC112267897, LOC112268032, LOC112268173, LOC112268176, LOC112268270, LOC112268411, LOC119746555, LOC122526780, LOC124900192, LOC124900193, LOC124900202, LOC124900203, LOC124900210, LOC124900217, LOC124900224, LOC124900227, LOC124900242, LOC124900247,
LOC124900275, LOC124900277, LOC124900283, LOC124900284, LOC124900285, LOC124900295, LOC124900309, LOC124900313, LOC124900316, LOC124900324, LOC124900347, LOC124900348, LOC124900352, LOC124900370, LOC124900372, LOC124900380, LOC124900383, LOC124900395, LOC124900398, LOC124900400, LOC124900409, LOC124900410, LOC124900430, LOC124900437, LOC124900443,
LOC124900449, LOC124900453, LOC124900457, LOC124900469, LOC124900472, LOC124900530, LOC124900555, LOC124900560, LOC124900564, LOC124900609, LOC124900637, LOC124900916, LOC124901165, LOC124901189, LOC124901220, LOC124901405, LOC124901409, LOC124901449, LOC124901526, LOC124901604, LOC124901619, LOC124901856, LOC124901859, LOC124901990, LOC124902013,
LOC124902108, LOC124902324, LOC124902439, LOC124902453, LOC124902537, LOC124902629, LOC124902727, LOC124902769, LOC124902815, LOC124902940, LOC124902964, LOC124903031, LOC124903101, LOC124903255, LOC124903372, LOC124903416, LOC124903437, LOC124903615, LOC124903619, LOC124903670, LOC124903770, LOC124903780, LOC124903808, LOC124903852, LOC124903916,
LOC124903931, LOC124904039, LOC124904048, LOC124904152, LOC124904242, LOC124904403, LOC124904411, LOC124904434, LOC124904441, LOC124904522, LOC124904585, LOC124904613, LOC124904642, LOC124904666, LOC124904687, LOC124904710, LOC124904715, LOC124904795, LOC124904802, LOC124904880, LOC124904890, LOC124904917, LOC124904965, LOC124904972, LOC124904974,
LOC124905065, LOC124905092, LOC124905951, LOC124906140, LOC124906141, LOC124906142, LOC124906144, LOC124906209, LOC124906685, LOC124906712, LOC124907760, LOC124907880, LOC124907890, LOC124909376, LOC127814295, LOC283038, LOC283683, LOC284788, LOC284798, LOC286177, LOC339298, LOC339666, LOC340512, LOC347097, LOC375196,
LOC388282, LOC389199, LOC389602, LOC390251, LOC390282, LOC390332, LOC390846, LOC391092, LOC391674, LOC391741, LOC391768, LOC400026, LOC400622, LOC400748, LOC401913, LOC403312, LOC441239, LOC442427, LOC642361, LOC643307, LOC643381, LOC645266, LOC645482, LOC646012, LOC646548,
LOC646665, LOC647132, LOC729141, LOC729732, LOC730098, LOC730338, LOC780529, LOC93429, LOC93463, LOH12CR2, LONP1, LONP2, LONRF1, LONRF2, LONRF2P1, LORICRIN, LOX, LOXHD1, LOXL1, LOXL1-AS1, LOXL2, LOXL2-AS1, LOXL3, LOXL4, LPAR1,
LPAR3, LPAR6, LPCAT2, LPCAT2BP, LPCAT4, LPGAT1, LPGAT1-AS1, LPIN1, LPIN2, LPIN3, LPL, LPO, LPP, LPP-AS2, LPXN, LRATD1, LRATD2, LRBA, LRCH1, LRCH3, LRCH4, LRFN1, LRFN5, LRIG1, LRIG2,
LRIG2-DT, LRIG3, LRIG3-DT, LRIT1, LRMDA, LRP1, LRP11, LRP12, LRP2BP, LRP3, LRP4, LRP4-AS1, LRP5, LRP5L, LRP8, LRPAP1, LRPPRC, LRR1, LRRC10B, LRRC14, LRRC20, LRRC23, LRRC24, LRRC27, LRRC28,
LRRC32, LRRC37A11P, LRRC37A16P, LRRC37A17P, LRRC37A3, LRRC37A5P, LRRC37A6P, LRRC37B, LRRC38, LRRC4, LRRC40, LRRC41, LRRC42, LRRC43, LRRC45, LRRC46, LRRC47, LRRC49, LRRC4C, LRRC51, LRRC52, LRRC52-AS1, LRRC56, LRRC59, LRRC61,
LRRC63, LRRC7-AS1, LRRC71, LRRC72, LRRC73, LRRC74A, LRRC74B, LRRC75A, LRRC8A, LRRC8B, LRRC8C, LRRC8C-DT, LRRC8D, LRRC8E, LRRC9, LRRCC1, LRRD1, LRRFIP1, LRRIQ1, LRRIQ3, LRRK1, LRRK2, LRRN2, LRRN4, LRRN4CL
